# Abnormal Tumor Vascularization MP:0010144

Organism: Mus musculus
Source: Enrichr library MGI Mammalian Phenotype Level 4 2024
Set type: genes associated with a phenotype
Resource: http://www.informatics.jax.org/

Genes (26):
Anxa1 Il12rb2 Arhgef4 Myct1 Mmrn2 Ifngr1 Rhoj Gpr4 S1pr2 Il1a Esm1 Idh2 Rras Jcad Itgb3 Ccm2l Fkbpl Il1b Adgrl4 Adamts12 Dock4 Pld1 H2ax Cav2 Cd82
Aggf1
